# Thiamine Metabolism Dysfunction Syndrome 5 (Episodic Encephalopathy Type)

Organism: Homo sapiens
Source: Rat Genome Database disease ontology annotations
Evidence codes: IAGP association of genotype and phenotype

Genes annotated directly (1):
- TPK1 (thiamin pyrophosphokinase 1): IAGP from ClinVar; IAGP from OMIM; IAGP from ClinVar PMID:16199547; 5 more

Identifier: DOID:9003549
Synonyms: CHILDHOOD ENCEPHALOPATHY DUE TO THIAMINE PYROPHOSPHOKINASE DEFICIENCY; episodic encephalopathy due to thiamine pyrophosphokinase deficiency; THMD5; TPK1-RELATED CONDITION
Parent terms: is a inherited metabolic disorder; is a Metabolic Brain Diseases
